peptide cross-linking
Homo sapiens, Harmonizome dataset GO Biological Process Annotations 2023

The formation of a covalent cross-link between or within protein chains. (Gene Ontology, GO_0018149)

Link: http://amigo.geneontology.org/amigo/term/GO_0018149
Set type: biological process
Association: gene-biological process associations from curated gene annotations
Measurement: association by literature curation

Genes (28):
ABCA7 ANXA1 COL3A1 CSTA DSP EPB42 EVPL F13A1 F13B FGFR1 FN1 IVL KRT1 KRT10 KRT2 LORICRIN NDNF PI3 SPRR1A SPRR1B SPRR2E TGM1 TGM2 TGM3 TGM4
TGM5 TGM7 THBS1
